Organism: Drosophila melanogaster
Source: Gene Ontology annotations
Aspect: molecular function
Evidence codes: ISS sequence or structural similarity

Genes annotated directly (1):
- tos (tosca): enables, ISS

Further genes annotated to more specific terms (6):
Gen, Dna2, Fen1, mus81, mus201, slx1

GO term: flap endonuclease activity
Catalysis of the cleavage of a flap structure in DNA, but not other DNA structures; processes the ends of Okazaki fragments in lagging strand DNA synthesis.
Identifier: GO:0048256
Parent terms: is a DNA endonuclease activity; is a hydrolase activity, acting on ester bonds
Child terms with annotated genes: 5'-flap endonuclease activity (6); 3'-flap endonuclease activity (1)
